# Charcot-Marie-Tooth disease type 4B2

Organism: Danio rerio
Source: Alliance of Genome Resources disease annotations
Evidence codes: IEA electronic annotation

A Charcot-Marie-Tooth disease type 4 that has material basis in mutation in the SBF2 gene.

Associated genes (1):
- sbf2 (SET binding factor 2): implicated via orthology, IEA based on SBF2 (Hsa), Sbf2 (Mmu)

Identifier: DOID:0110190
Synonyms: Charcot-Marie-Tooth disease, demyelinating, type 4B2; Charcot-Marie-Tooth Disease Type 4B2, with Early-Onset Glaucoma; Charcot-Marie-Tooth Disease, With Focally Folded Myelin Sheaths, Autosomal Recessive, Type 4B2; Charcot-Marie-Tooth neuropathy type 4B2; Charcot-Marie-Tooth neuropathy type 4B2, with early-onset glaucoma; CMT4B2
Parent terms: is a Charcot-Marie-Tooth disease type 4; is a autosomal recessive disease; is a Early-Onset Glaucoma
